mitotic cytokinesis checkpoint signaling
Aspergillus nidulans FGSC A4, Gene Ontology annotations

A signaling process that contributes to a mitotic cell cycle checkpoint that detects a defect in cytokinesis and prevents further rounds of nuclear division until cytokinesis is completed.

Identifier: GO:0044878
Synonyms: mitotic cytokinesis checkpoint; signal transduction involved in mitotic cytokinesis checkpoint; signaling pathway involved in mitotic cytokinesis checkpoint; signalling cascade involved in mitotic cytokinesis checkpoint
Parent terms: is a mitotic cell cycle checkpoint signaling; is a negative regulation of G2/M transition of mitotic cell cycle
Aspect: biological process
Evidence codes: IEA electronic annotation

Genes annotated directly (2):
- cdcA (phosphoprotein phosphatase CDC14): involved in, IEA
- ANIA_08751 (serine/threonine-protein kinase sidB): involved in, IEA
